Organism: Aspergillus nidulans FGSC A4
Source: Gene Ontology annotations
Aspect: molecular function
Evidence codes: IEA electronic annotation

Genes annotated directly: enables, IEA (8):
- ANIA_00321
- ANIA_00809
- ANIA_02717 (protein rrpC)
- ANIA_03933
- ANIA_04790 (protein rrpB)
- ANIA_07609
- ANIA_09120
- ANIA_10316

Further genes annotated to more specific terms (15):
ANIA_00192, ANIA_00260, ANIA_00752, ANIA_01447, ANIA_01521, ANIA_02415, ANIA_02747, ANIA_03033, ANIA_04219, ANIA_04269, ANIA_06252, ANIA_06558, ANIA_10970, ANIA_11183, ANIA_11406

GO term: 5'-3' RNA polymerase activity
Catalysis of the reaction: nucleoside triphosphate + RNA(n) = diphosphate + RNA(n+1); the synthesis of RNA from ribonucleotide triphosphates in the presence of a nucleic acid template, via extension of the 3'-end.
Identifier: GO:0034062
Parent terms: is a RNA polymerase activity
Child terms with annotated genes: DNA-directed RNA polymerase activity (20); RNA-directed RNA polymerase activity (6)
